Organism: Homo sapiens
Source: Harmonizome dataset Pathway Commons Protein-Protein Interactions
Set type: interacting protein
Association: protein-protein associations from low-throughput or high-throughput protein-protein interaction data
Measurement: association by data aggregation

Genes (1):
CYP2E1

Gene set: GATM
glycine amidinotransferase (L-arginine:glycine amidinotransferase). This gene encodes a mitochondrial enzyme that belongs to the amidinotransferase family. This enzyme is involved in creatine biosynthesis, whereby it catalyzes the transfer of a guanido group from L-arginine to glycine, resulting in guanidinoacetic acid, the immediate precursor of creatine. Mutations in this gene cause arginine:glycine amidinotransferase deficiency, an inborn error of creatine synthesis characterized by mental retardation, language impairment, and behavioral disorders. [provided by RefSeq, Jul 2008] (NCBI Entrez Gene Database, 2628)
Link: http://www.ncbi.nlm.nih.gov/gene/2628
